# single-organism carbohydrate catabolic process

Organism: Homo sapiens
Source: Harmonizome dataset GO Biological Process Annotations 2015
Set type: biological process

The chemical reactions and pathways resulting in the breakdown of carbohydrates, occurring within a single organism. (Gene Ontology, GO_0044724)

Genes (96):
- ALDOB (aldolase, fructose-bisphosphate B)
- POFUT3 (protein O-fucosyltransferase 3)
- ALDOC (aldolase, fructose-bisphosphate C)
- KHK (ketohexokinase)
- GK2 (glycerol kinase 2)
- PYGL (glycogen phosphorylase L)
- FUT7 (fucosyltransferase 7)
- GK (glycerol kinase)
- FUT4 (fucosyltransferase 4)
- FUT5 (fucosyltransferase 5)
- PGAM4 (phosphoglycerate mutase family member 4)
- PGM2L1 (phosphoglucomutase 2 like 1)
- TPI1 (triosephosphate isomerase 1)
- FUT8 (fucosyltransferase 8)
- PGK2 (phosphoglycerate kinase 2)
- FUT6 (fucosyltransferase 6)
- PGAM2 (phosphoglycerate mutase 2)
- PYGM (glycogen phosphorylase, muscle associated)
- PGM1 (phosphoglucomutase 1)
- PHKA1 (phosphorylase kinase regulatory subunit alpha 1)
- PFKL (phosphofructokinase, liver type)
- ADPGK (ADP dependent glucokinase)
- ENO1 (enolase 1)
- PKM (pyruvate kinase M1/2)
- GPD2 (glycerol-3-phosphate dehydrogenase 2)
- HKDC1 (hexokinase domain containing 1)
- OGDH (oxoglutarate dehydrogenase)
- GALE (UDP-galactose-4-epimerase)
- PGAM1 (phosphoglycerate mutase 1)
- ADRB1 (adrenoceptor beta 1)
- TREH (trehalase)
- GLB1 (galactosidase beta 1)
- CTBS (chitobiase)
- HK2 (hexokinase 2)
- GM2A (ganglioside GM2 activator)
- PDHA1 (pyruvate dehydrogenase E1 subunit alpha 1)
- PHKG1 (phosphorylase kinase catalytic subunit gamma 1)
- PHKB (phosphorylase kinase regulatory subunit beta)
- DHDH (dihydrodiol dehydrogenase)
- BPGM (bisphosphoglycerate mutase)
- NEU1 (neuraminidase 1)
- LDHA (lactate dehydrogenase A)
- ENO3 (enolase 3)
- GPI (glucose-6-phosphate isomerase)
- G6PC1 (glucose-6-phosphatase catalytic subunit 1)
- GAA (alpha glucosidase)
- NUDT5 (nudix hydrolase 5)
- LRP5 (LDL receptor related protein 5)
- ALDOA (aldolase, fructose-bisphosphate A)
- PFKFB2 (6-phosphofructo-2-kinase/fructose-2,6-biphosphatase 2)
- FUT1 (fucosyltransferase 1 (H blood group))
- NEU3 (neuraminidase 3)
- GAPDHS (glyceraldehyde-3-phosphate dehydrogenase, spermatogenic)
- HK1 (hexokinase 1)
- HK3 (hexokinase 3)
- MIOX (myo-inositol oxygenase)
- PFKFB4 (6-phosphofructo-2-kinase/fructose-2,6-biphosphatase 4)
- SORD (sorbitol dehydrogenase)
- HEXB (hexosaminidase subunit beta)
- PYGB (glycogen phosphorylase B)
- CPS1 (carbamoyl-phosphate synthase 1)
- PFKM (phosphofructokinase, muscle)
- ABHD10 (abhydrolase domain containing 10, depalmitoylase)
- FUT2 (fucosyltransferase 2 (H blood group))
- BAD (BCL2 associated agonist of cell death)
- GAPDH (glyceraldehyde-3-phosphate dehydrogenase)
- DHTKD1 (dehydrogenase E1 and transketolase domain containing 1)
- PKLR (pyruvate kinase L/R)
- PHKA2 (phosphorylase kinase regulatory subunit alpha 2)
- GCK (glucokinase)
- PHKG2 (phosphorylase kinase catalytic subunit gamma 2)
- GYG2 (glycogenin 2)
- OGDHL (oxoglutarate dehydrogenase L)
- PGM5 (phosphoglucomutase 5)
- RBKS (ribokinase)
- TKTL1 (transketolase like 1)
- RPE (ribulose-5-phosphate-3-epimerase)
- FUT9 (fucosyltransferase 9)
- GALK1 (galactokinase 1)
- NEU4 (neuraminidase 4)
- PFKP (phosphofructokinase, platelet)
- XYLB (xylulokinase)
- GALT (galactose-1-phosphate uridylyltransferase)
- PFKFB1 (6-phosphofructo-2-kinase/fructose-2,6-biphosphatase 1)
- PPP2R5D (protein phosphatase 2 regulatory subunit B'delta)
- GYG1 (glycogenin 1)
- PDHA2 (pyruvate dehydrogenase E1 subunit alpha 2)
- PFKFB3 (6-phosphofructo-2-kinase/fructose-2,6-biphosphatase 3)
- AKR1A1 (aldo-keto reductase family 1 member A1)
- GK5 (glycerol kinase 5)
- IDNK (IDNK gluconokinase)
- PGM2 (phosphoglucomutase 2)
- AGL (amylo-alpha-1,6-glucosidase and 4-alpha-glucanotransferase)
- PGK1 (phosphoglycerate kinase 1)
- ENO2 (enolase 2)
- NEU2 (neuraminidase 2)

Link: http://amigo.geneontology.org/amigo/term/GO:0044724
